Disease: bone disease
Species: Danio rerio
Database: Alliance of Genome Resources disease annotations
Description: A connective tissue disease that affects the structure or development of bone or causes an impairment of normal bone function.
Identifier: DOID:0080001
Synonyms: bone diseases; DISORDER OF BONE; skeletal disease; skeletal disorder
Parent terms: is a musculoskeletal system disease; is a connective tissue disease
Child terms with annotated genes: proximal symphalangism (3); bone benign neoplasm (35); spinal disease (548); neurodevelopmental disorder with hypotonia, language delay, and skeletal defects with or without seizures (1); bone remodeling disease (202); bone development disease (686); ischemic bone disease (33); bone structure disease (97); bone resorption disease (107); Catel Manzke syndrome (1); geroderma osteodysplasticum (1); paracoccidioidomycosis (13); primary hypertrophic osteoarthropathy (3); cystic echinococcosis (8); bone inflammation disease (700); arthropathy (693); Bone Malalignment (3); Metabolic Bone Diseases (129); Joint Dislocations (6); Bone Neoplasms (363); Infectious Bone Diseases (64); Endocrine Bone Diseases (62); Bone Cysts (7); visceral leishmaniasis (25); orbital disease (96)
Further genes annotated only to more specific terms: 1688
Evidence codes: IEA electronic annotation

Associated genes (24):
- fgfr1b (fibroblast growth factor receptor 1b): implicated via orthology, IEA based on egl-15 (Cel)
- fgf2 (fibroblast growth factor 2): implicated via orthology, IEA based on FGF2 (Hsa)
- fgfr4 (fibroblast growth factor receptor 4): implicated via orthology, IEA based on egl-15 (Cel)
- fgfr3 (fibroblast growth factor receptor 3): implicated via orthology, IEA based on egl-15 (Cel)
- enpp1 (ectonucleotide pyrophosphatase/phosphodiesterase 1): marker via orthology, IEA based on ENPP1 (Hsa)
- alpi.1 (alkaline phosphatase, intestinal, tandem duplicate 1): implicated via orthology, IEA based on PHO8 (Sce)
- npr3 (natriuretic peptide receptor 3): implicated via orthology, IEA based on Npr3 (Mmu)
- alox12 (arachidonate 12-lipoxygenase): implicated via orthology, IEA based on ALOX12 (Hsa)
- mmp13b (matrix metallopeptidase 13b): marker via orthology, IEA based on MMP13 (Hsa)
- alp3 (alkaline phosphatase 3): implicated via orthology, IEA based on PHO8 (Sce)
- pon1 (paraoxonase 1): marker via orthology, IEA based on PON1 (Hsa)
- aspn (asporin (LRR class 1)): implicated via orthology, IEA based on ASPN (Hsa)
- mmp13a.1 (matrix metallopeptidase 13a, tandem duplicate 1): marker via orthology, IEA based on MMP13 (Hsa)
- alpi.2 (alkaline phosphatase, intestinal, tandem duplicate 2): implicated via orthology, IEA based on PHO8 (Sce)
- ghrhrb (growth hormone releasing hormone receptor b): implicated via orthology, IEA based on GHRHR (Hsa)
- ccn2a (cellular communication network factor 2a): marker via orthology, IEA based on Ccn2 (Rno)
- fgfr2 (fibroblast growth factor receptor 2): implicated via orthology, IEA based on egl-15 (Cel)
- ghrhra (growth hormone releasing hormone receptor a): implicated via orthology, IEA based on GHRHR (Hsa)
- fgfr1a (fibroblast growth factor receptor 1a): implicated via orthology, IEA based on egl-15 (Cel)
- ephx1 (epoxide hydrolase 1, microsomal (xenobiotic)): implicated via orthology, IEA based on EPHX1 (Hsa)
- ghrhrl (growth hormone releasing hormone receptor, like): implicated via orthology, IEA based on GHRHR (Hsa)
- pdgfd (platelet derived growth factor d): implicated via orthology, IEA based on PDGFD (Hsa)
- ephx5 (epoxide hydrolase 5): implicated via orthology, IEA based on EPHX1 (Hsa)
- brip1 (BRCA1 interacting DNA helicase 1): implicated via orthology, IEA based on BRIP1 (Hsa)
